# glottis

Organism: Homo sapiens
Source: Harmonizome dataset TISSUES Text-mining Tissue Protein Expression Evidence Scores
Set type: tissue
Association: protein-tissue associations from automated text-mining of biomedical literature
Measurement: association by text-mining

The middle part of the larynx; the area where the vocal cords are located. (BRENDA Tissue and Enzyme Source Ontology, BTO_0001627)

Genes (203):
PDPN, GDAP1, LVRN, FRYL, VMAC, MATR3, MEOX2, FRY, PDE8B, DCN, HAS2, FMOD, ATP12A, ATP4A, VCP, FN1, NCBP3, CDAN1, NOTCH1, MOCS2, ELN, TEF, TRPV4, FBXL15, RIMS3,
HAS3, PTH, SERPING1, LAX1, PRX, MTMR2, TG, B3GNT4, HS3ST3A1, SBF2, SIRPA, HAS1, CALCA, NCOA1, ENO1, FGF2, DOK7, TMEM245, MYH13, MPZ, ECI1, SMUG1, OAF, USB1, TDP1,
MMP1, HSF4, CD6, PGRMC1, COX5A, SPTLC1, WDFY2, TAC1, ARHGEF10, ABLIM1, MYOT, APBA2, IDS, IRF6, CANX, MYH6, PTGS2, VCAN, EGF, CD44, MFN2, HK3, SLC17A5, MUSK, CA3,
ECM1, FBRS, GALNS, DPM1, HYAL2, OCM2, OCM, MMP8, MEFV, NF1, TGFB1, ALG1, PDLIM2, XPA, LCTL, MED25, SEPTIN1, HS3ST1, MMP2, KRT14, SKP2, IK, MAEA, MMP9, PTEN,
MYOG, CPZ, MMP23B, TIMP4, DLAT, TP53, ID4, ZNF135, HPD, SOX13, APTX, ERCC6, SETX, MUC15, HEXB, GABRD, CD68, EGR2, CCN2, NOCT, DCTN1, ARR3, TOMM20, SERPINB3, CST7,
MAL, S100A4, CD2BP2, FLNC, ATXN3, THEM5, COPA, ULBP3, SGTA, IL1B, C1S, EMILIN1, GNPTAB, CPSF4, CTPS1, COL6A3, NLRP1, PDZD4, FUT8, SRY, REXO2, TIMD4, SBDS, TBX4, PMP22,
SARS1, LGALS7B, GPC3, KIF1B, FBXO17, ELP1, MET, MBD1, ACHE, GJB1, LBR, THEM4, FANCB, SEPTIN9, FGG, ANK1, SLC12A6, TGM1, ACOT13, SPTBN1, PTS, WRNIP1, HBA2, EGFR, ATXN2,
MSH2, VEGFA, MMP14, HYAL1, LITAF, ENO2, MYH1, AQP3, MASP1, TPBG, SCGB1D1, BIRC5, CDH1, NPY, CA10, ASAH1, LAMA3, GDNF, FLAD1, EIF4E, ITGB1, METTL13, TWNK, SETD2, GNE,
DHH, ZNF77, LYVE1
